# syntaxin-1 binding

Organism: Homo sapiens
Source: Harmonizome dataset GO Molecular Function Annotations 2023
Set type: molecular function
Association: gene-molecular function associations from curated gene annotations
Measurement: association by literature curation

Interacting selectively and non-covalently with the SNAP receptor syntaxin-1. (Gene Ontology, GO_0017075)

Genes (17):
SNAP25, UNC13C, UNC13A, DAPK1, SNPH, VAMP3, SYT1, NSF, VAMP2, STXBP2, STXBP5, STXBP3, LRRK2, STXBP1, SNAP23, UNC13B, PRRT2

Link: http://amigo.geneontology.org/amigo/term/GO:0017075
